Organism: Homo sapiens
Source: DSigDB
Evidence: PubChem bioassay activity

Targets (4):
- CHRM5 (cholinergic receptor muscarinic 5)
- CYP2C19 (cytochrome P450 family 2 subfamily C member 19): Potency 3.9811 uM
- CYP2C9 (cytochrome P450 family 2 subfamily C member 9): Potency 1.9953 uM
- CHRM4 (cholinergic receptor muscarinic 4)

Compound: NICORANDIL
